Organism: Caenorhabditis elegans
Source: Alliance of Genome Resources disease annotations
Evidence codes: IEA electronic annotation

Associated genes (1):
- ztf-11 (Zinc finger protein ztf-11): implicated via orthology, IEA based on MYT1L (Hsa), Myt1l (Mmu)

Disease: autosomal dominant intellectual developmental disorder 39
An autosomal dominant intellectual developmental disorder that has material basis in an autosomal dominant heterozygous mutation in the MYT1L gene on chromosome 2p25.3.
Identifier: DOID:0070069
Synonyms: autosomal dominant mental retardation 39; autosomal dominant mental retardation 39, and obesity; autosomal dominant non-syndromic intellectual disability 39; INTELLECTUAL DISABILITY, AUTOSOMAL DOMINANT 39; MRD39; MYT1L-RELATED CONDITION
Parent terms: is a autosomal dominant intellectual developmental disorder
